# adult abdominal multidendritic neuron

Organism: Drosophila melanogaster
Source: Alliance of Genome Resources curated wild-type expression

Mechanosensory multidendritic neuron that innervates the adult abdomen. These neurons extend dendrites under the dorsal and lateral body walls. Three innervate the dorsal region and two innervate the ventral region. Their axons project to a ventral region in the abdominal neuromere.

Genes expressed here (16):
- Gr59d (Gustatory receptor 59d): (adult stage, in situ reporter) PMID:21870111
- Gr61a (Gustatory receptor 61a): (adult stage, in situ reporter) PMID:21870111
- Gr66a (Gustatory receptor 66a): (adult stage, in situ reporter) PMID:21870111
- Gr64c (Gustatory receptor 64c): (adult stage, in situ reporter) PMID:21870111
- Gr5a (Gustatory receptor 5a): (adult stage, in situ reporter) PMID:21870111
- Gr28b (Gustatory receptor 28b): (adult stage, in situ reporter) PMID:21870111
- Gr32a (Gustatory receptor 32a): (adult stage, in situ reporter) PMID:21870111
- Gr39a (Gustatory receptor 39a): (adult stage, in situ reporter) PMID:21870111
- Gr89a (Gustatory receptor 89a): (adult stage, in situ reporter) PMID:21870111
- Gr93a (Gustatory receptor 93a): (adult stage, in situ reporter) PMID:21870111
- Gr22b (Gustatory receptor 22b): (adult stage, in situ reporter) PMID:21870111
- Gr64e (Gustatory receptor 64e): (adult stage, in situ reporter) PMID:21870111
- Gr59a (Gustatory receptor 59a): (adult stage, in situ reporter) PMID:21870111
- Gr28a (Gustatory receptor 28a): (adult stage, in situ reporter) PMID:21870111
- Gr33a (Gustatory receptor 33a): (adult stage, in situ reporter) PMID:21870111
- Gr39b (Gustatory receptor 39b): (adult stage, in situ reporter) PMID:21870111

Further genes annotated to more specific terms (4):
- RluA-1 (RluA pseudouridine synthase 1)
- smid (smallminded)
- ppk (pickpocket)
- elav (embryonic lethal abnormal vision)

Identifier: FBbt:00048294
Synonyms: Amd1N
Parent terms: is a adult multidendritic neuron; is a adult mechanosensory neuron
Child terms with annotated genes: adult abdominal dorsal multidendritic neuron ddaC (1); adult abdominal anterior ventral multidendritic neuron vdaa (1); adult abdominal lateral multidendritic neuron ldaA-like (5)
